positive regulation of cytoplasmic mRNA processing body assembly
Xenopus tropicalis, Gene Ontology annotations

Any process that increases the rate, frequency, or extent of the aggregation, arrangement and bonding together of proteins and RNA molecules to form a cytoplasmic mRNA processing body.

Identifier: GO:0010606
Parent terms: is a regulation of cytoplasmic mRNA processing body assembly; is a positive regulation of organelle assembly
Regulates: positively regulates P-body assembly
Aspect: biological process
Evidence codes: IEA electronic annotation; ISS sequence or structural similarity

Genes annotated directly (3):
- cnot1 (CCR4-NOT transcription complex subunit 1): acts upstream of or within, ISS
- pan2 (poly(A) specific ribonuclease subunit PAN2): acts upstream of or within, IEA
- pan3 (poly(A) specific ribonuclease subunit PAN3): acts upstream of or within, IEA
